Organism: Homo sapiens
Source: Rat Genome Database disease ontology annotations
Evidence codes: EXP inferred from experiment; IAGP association of genotype and phenotype

Genes annotated directly (1):
- CACNA2D4 (calcium voltage-gated channel auxiliary subunit alpha2delta 4): EXP from CTD; IAGP from ClinVar; IAGP from OMIM; 6 more

Disease: retinal cone dystrophy 4
A cone dystrophy that has material basis in homozygous mutation in the CACNA2D4 gene on chromosome 12p13.
Identifier: DOID:0081023
Synonyms: CACNA2D4-RELATED CONDITION; CACNA2D4-RELATED DISORDERS; CACNA2D4-RELATED RETINOPATHY; RCD4
Parent terms: is a cone dystrophy; is a retinitis pigmentosa
